Transcription factor: GPIHBP1 (glycosylphosphatidylinositol anchored high density lipoprotein binding protein 1) (part 3 of 3)
Species: Homo sapiens
Database: TFLink, small- and large-scale evidence

Targets, continued:
REPIN1, UBXN6, ERLIN2, GRIN3B, AURKB, METTL3, SDHAF1, ZNF697, ZNF487, LAMTOR1, ZBED5, TRIM47, PPOX, RAVER1, SORD, GTF2F2, MAPK8IP3, SLC2A4RG, TOP3A, GDPD5, RBCK1, RASA2, TMEM150A, TTC6, SELENOF,
RBM26, OSMR, TOP2A, TRMT1L, FA2H, CYP1A1, RDH14, PDCD5, MEF2B, CDCA4, HNRNPH2, ATAD3B, POLE, ACER2, FUT5, ACO1, HKDC1, UVSSA, PMS1, UBAP2L, NAPA, MELK, SMAD2, TAF5, CABIN1,
FBXW8, AGA, IL12RB1, CCDC30, EGLN3, ELOVL3, POLR2A, NOC2L, FNIP2, PGM3, PPP1R11, PIDD1, PARD3, EIF4ENIF1, SEMA3G, FBXO28, CREBBP, TM9SF1, CADM4, PPP1R21, LGALS8, JAG1, TPMT, COQ8B, RABEP1,
TTC21B, FBXL20, FBXO32, CEP170B, DYRK3, AEN, TRIM69, HINT2, SERINC3, PTOV1, RAB7A, CEP162, RNF167, ZYX, TFCP2, TRAF7, ASPM, TMEM102, SPACA6, RPF2, TMEM232, DDX18, PRKAB2, ZNF160, VLDLR,
LRRC57, TATDN3, MRPL55, BCL2L1, AIFM1, KDELR2, FANCI, CAND1, KLHL9, DERPC, GDPD1, ACO2, PPP2R3B, LRPPRC, ERH, TSTD2, MYDGF, PROC, CRB2, PDE11A, KCNK12, MKI67, APOC3, YIF1A, ERO1B,
FBXO45, VASP, DSTYK, FBXO36, RNF114, ARL2-SNX15, UHRF2, AARS2, SMIM13, ESPL1, GNL1, PRKCA, PRDX3, DPAGT1, NUDT21, PPP2R2D, CD58, PANK1, TEAD1, UNC13D, FBXW7, NPRL3, PLEKHA8, LNPEP, KLHL18,
ZNF891, CCDC85C, NCF1, EPS8L3, POLG2, AFG2A, ADPRM, ENTR1, RO60, SLC1A5, CDC42EP1, CPSF3, HUS1, ZBTB34, B3GNT4, FAM162A, ZBED11, EIF3J, SH3BGRL2, TNFSF13, POLD3, SUMF1, IPO7, WDR31, HACD3,
BRAT1, CIAO2A, USP22, THAP9, UFSP2, ARIH1, TMEM134, EIF1B, ACBD5, NEDD8, TMEM186, SELENOS, RSL24D1, UNC50, DNAJB2, IRF9, NAP1L1, MIX23, ZNF547, FAM53C, COL27A1, ELL3, TMED2, CCS, MBTD1,
PPP1CA, GCSH, SPOCD1, SLC25A45, HACL1, IL1R1, DRC2, SHROOM1, DLX2, EPOR, AAAS, RAB2B, ARFRP1, PPM1K, RPAIN, SPOP, DEPDC1B, PSMD12, EGLN2, RFX3, FOXM1, C17orf75, HIGD2A, TTC23, CAMSAP1,
C1orf232, NSMAF, IQCH, MRPS12, CFD, LSM5, HEBP1, RNASE8, ACAP2, TSEN34, HOXA4, TBCC, ZNF324B, BOD1L1, BRCA1, RNASE4, MRPL42, ARHGDIA, ETAA1, CLCN5, ID2, NECTIN1, POP7, ALDH7A1, ZSWIM7,
C2CD3, MPRIP, CFDP1, TNFAIP1, NTRK1, SH3BP5L, TIMCC, DBI, ANKLE2, THYN1, BORA, EPS8, TFPT, BLTP3B, DYNLT4, PFKL, AKAP7, IL23A, TIMM44, PLD3, PEX39, TEDC1, ZNF778, CEP250, EP300,
CC2D1B, PRRC2C, EIF2S2, USP54, C17orf100, TUSC2, ZNF543, ADHFE1, UBA1, TRIM37, NDUFB5, RTKN, AFMID, DCAF15, MLYCD, CDCA5, TRAPPC2B, ZWINT, DHX37, DLEU1, CAPG, ELF1, VDAC3, TMEM164, AGPAT5,
ITM2C, KAT5, KDF1, ASB13, AHSG, TTC5, TIMM17A, METTL14, MROH1, HINFP, PSD, ACOX1, WASHC5, TENT5C, DBT, ZNF524, SLC25A32, ZNF783, ATG7, TEPSIN, SMARCAL1, H2AZ1, RBM6, OGG1, ATP5ME,
RUNDC1, ZNF417, CTNNBL1, HSPA1B, SNRNP40, DOCK1, OAZ1, WAPL, CNN3, H2BC17, GIGYF1, ALG5, HS2ST1, DGUOK, PELO, ZNF625, ICMT, CD22, TADA3, WEE1, SCAMP2, LRRC46, PIGA, HERPUD1, AKIRIN2,
CPEB4, CAMTA1, PLEKHA5, MTERF3, PLBD2, TEAD2, NUP160, ZNF142, TMEM253, FBXL19, GAA, CSNK1D, MATR3, ARID3A, TSPAN9, ERBIN, SRP14, CLDND1, ZFP30, HAGH, PMPCB, IRS1, DLL1, C6orf62, MXRA7,
PRKAA2, KATNIP, PLPP3, RECQL, ANKHD1-EIF4EBP3, ARHGAP19, SLC66A2, STARD6, ZNF563, KLHL27, STXBP5, TBPL1, PPP4R3A, ADH5, MMP11, NDRG3, TBC1D8, STIMATE-MUSTN1, SUPT6H, SRP9, CPOX, LRMDA, PTGR2, ZNF616, RTKN2,
BCL9L, DUSP6, KPNB1, RAB1A, MRPL27, TMEM258, TMEM126A, MET, MPHOSPH8, SLC12A4, HHEX, RFFL, ACAA2, ATP6V1H, WFDC3, PPM1B, ZNF622, ZNF460, ANGEL2, TMEM41B, GABARAPL2, EIF2B5, MGAT5B, HLCS, MTRFR,
UTP15, IKZF5, ZNF791, CBLL1, CENPW, PPP2CA, IGFL4, IQANK1, LYRM2, AANAT, DEK, SYN3, EYA3, MSH2, PDXP, SLC8A2, PPP1R3C, ZDHHC16, MSMP, ITPR1, MFF, HAVCR2, GRAMD4, HSPE1, MINPP1,
ZSCAN29, TTI1, NLGN2, EML4, PLD2, SDHC, SIX4, USP8, HIVEP1, KIZ, LAMTOR4, COMMD3-BMI1, FASTK, ANKRA2, ABHD16A, ZNF566, DNAJC5, APC2, RSRC2, HS1BP3, MARCHF8, HPS3, UBE2O, ANKRD10, TGFA,
TYMP, CIB2, DEPDC7, NHSL1, ZFAND4, CCDC97, ZNF706, BAZ1B, SPATS2, ILKAP, SH3PXD2A, CCDC86, SRP19, MIR1915HG, DCAF6, CD2AP, POLR3K, RAB18, BBS9, ZC3H7B, PEDS1, SETD1A, TERF1, SYVN1, RGS2,
AFTPH, NUDT15, RNF139, ASDURF, HYCC2, ABLIM2, MARCHF6, PITHD1, NDUFS1, ABCD1, BTBD1, EXTL2, GMPR2, IPO13, ELOVL1, M6PR, YBEY, SLC2A8, LRRC56, ZFYVE9, RRP12, RFC1, TRAPPC14, CLPB, PRMT3,
ZNRD2, PPP1R9B, SMPD2, BDP1, DDX24, H2BC9, NF1, ZNF48, MIS18BP1, KCNE2, FAM32A, C19orf12, RAF1, EZR, TBCE, DNAJC27, MAP3K14, NDST2, CDKN2C, BAP1, MIIP, GMFG, INTS1, RPS10, RAD51B,
ATP5PD, COG2, RPH3AL, RNF220, RPL26L1, TSEN15, PC, NDUFB1, ARFGEF3, CHKA, FUCA2, ZNF564, UGGT2, RETSAT, ITGA7, ARB2A, CXADR, RWDD2A, LAPTM4A, NECAB3, TTLL1, CHRD, FGG, MRPS30, GABPB1,
ECHDC1, ZNF776, C1orf50, ZNF585B, FAM168A, CDR2L, CBFA2T2, ZNF652, STXBP1, TUBGCP6, PFN4, TMEM97, STK40, RRBP1, NPPB, AHCYL2, ADSS2, AQR, ZNF146, COPS6, HNRNPD, ZNF721, WDR45, TCTN3, MT2A,
CTBP1, DUSP1, ACBD6, NCAPH, TIMM22, NFE2L2, TSSK3, PCMTD1, OSCAR, TLCD2, PIGV, TMEM185B, RNF126, LCAT, NEDD8-MDP1, PRRG2, PRR5-ARHGAP8, ALLC, UQCR10, LYSMD1, RTN4IP1, SLC44A3, ARHGAP18, BIVM-ERCC5, EFHC1,
USP48, TYW1B, MRPL35, ATMIN, PIGO, ACKR2, ELOF1, WDR11, PPAN, NUP88, CBY1, FAT1, ARRDC4, BRAP, PABPN1, CALCOCO2, PHTF2, INTS10, FOXK1, PPID, ZNF285, IARS1, IFNAR1, GLS, GET4,
INTS4, CEP135, BRD3, KMT2B, USH1G, CD2BP2, WDR91, GTF2IRD1, PCYT1A, TEP1, POC1B-GALNT4, CNOT8, C2CD4A, TRAP1, PREB, ANKRD17, E2F7, ACYP2, KDM3B, RAB3IP, WDR47, SLC25A20, CTC1, DOHH, TSG101,
SNAI3, TIMM8B, GNG3, THRAP3, MOSPD1, TMEM60, CARD8, ZNF821, PCBD2, ZFAND1, MAP3K1, DIABLO, RPRM, CBX5, PLEKHG6, NTAQ1, HDAC1, RPAP1, MPC1, FBXO15, SLC22A31, CSNK1G3, CRYZL1, SOX13, TMEM263,
AP3M1, SNX8, TENT5A, DNAJA2, AHCYL1, SPACA5, MAP3K4, BORCS7, YPEL2, SPRING, RCC1, ZNF766, BCL2L2, RCBTB1, PCNA, ZNF428, CENPM, RBM8A, GPT, ZNF75D, EMC8, TBC1D9B, CYCS, GALNT4, GGCX,
TUFM, ZCCHC17, CCDC25, TBC1D2, MAFK, FGF18, GPRIN1, LMAN2L, BNIP3, PLK2, TTF2, HSPA5, USP31, PUS7L, VAV2, MYH10, LSS, TRIAP1, CDC14B, TEN1, LIM2, RHOG, FOS, CDC26, NKTR,
ZNF491, HDAC6, URGCP, UBE2B, GSK3A, CNTRL, DPP8, IL32, PAQR4, CTNNAL1, HEATR1, ATRN, MFAP3, ZCCHC24, TMED10, TACO1, TECPR1, NR2F1, CFAP210, ZDHHC3, FRAT1, NEK2, TMBIM1, TTLL12, LIG3,
STK10, PTGES3, MOB3C, COQ6, ZNF572, UBTD1, SART1, CCNK, SLC18B1, LYSMD3, ZNF136, DDX51, RABGAP1, MPI, POU4F2, CNBD2, ATP6V1B2, HEXB, PTGES2, CYGB, SLC7A1, SLIRP, DPY30, LRIG1, TAS1R1,
TRAK2, SYAP1, DCLRE1B, TMEM222, ACTR8, RFPL2, TIPE1, MTA2, GTF2H5, SIRT2, ATRX, MAPK8IP2, TUBA1B, KBTBD3, ACTL6A, RMND5B, CDC50A, PIM2, NUDT19, LYPD5, ZNF653, DPH3, E2F4, SRP54, RESF1,
MYCBP2, EIF2AK3, CCT7, ARHGEF16, GCDH, WDR35, ATP11A, SPCS3, SOCS7, NIFK, SDF4, PRADC1, OSBP, TNNC2, ZRANB3, CCNYL1, UFM1, NDUFAF8, ZCCHC14, MAP2K5, EBPL, DBF4, TTC31, ACADM, USP3,
GRK5, KMT5B, P3H1, MCAT, FHIP1A, DCUN1D2, INAFM1, UNC13A, CTTN, CNP, DDOST, ARV1, KDSR, ALKAL2, ZKSCAN3, HDAC3, ART5, TRIM25, CKS2, ALKBH2, DYNC1H1, TBC1D10A, C9orf72, TRIP10, SFR1,
MTHFD1, STRN3, BARHL1, RRP1, PPP1R3E, TCAIM, RMP64, CCDC107, AMN1, MRFAP1L1, OGDHL, HIPK1, PCDH9, FAU, COPRS, WDFY1, TMEM259, RNASE11, LHFPL5, ANO8, PSEN1, AMBRA1, ATG5, FNBP4, HOXA6,
ZNF570, MED19, AP1G1, NUDT13, DYNLT1, CLYBL, IL6ST, SYMPK, NFATC3, FRRS1, SYT7, AIDA, NUTM1, USP4, METTL8, ORMDL1, TAOK2, ZFP1, A1BG, TP53RK, ABCA2, WDR53, GSPT1, GCHFR, LIMS1,
FADD, TSPYL1, HEY1, MAGEF1, RPSA, C5orf22, SPHK2, REN, MGST2, RNF19B, DNAL1, TMX2, POGLUT3, PURA, PHGDH, CCDC43, TMEM231, NFS1, TRIM26, CARS1, SNF8, ZBTB42, CMSS1, STK38, PRLHR,
ABL1, VPS36, NIPA2, CFAP20, ZNF700, LRIF1, SLC25A40, ZNRF2, CARMIL2, FAM171A2, MRPL40, IKBKB, COX17, RUFY1, CEP44, SLC38A10, LHX3, PLEKHA3, PCGF2, PPP1CB, DNMT1, EMC9, ZNF805, POLR3A, ARFIP2,
NAIF1, ERMP1, ARL16, LONRF1, RBBP5, PLEKHB2, SFXN4, EAPP, ARL6IP1, TCEANC2, VPS52, C1orf56, BLVRA, DHX29, AREL1, C19orf44, ISM1, BRMS1, ADAT1, ZNF843, LMCD1, ZDHHC24, DCAF8, CYP2W1, ZNF397,
YAP1, CD68, TOR2A, B2M, ZNF649, SMTN, BAG2, ATRIP, RNF103, FLVCR2, ATOSB, ZNF79, RBSN, CYTH1, CRYZ, XRCC2, CDK12, HASPIN, DNAJC1, STX16-NPEPL1, CEACAM5, RCCD1, MECR, CCDC38, GPR19,
FIP1L1, BRWD3, GOSR1, DLG5, COQ9, ZFYVE28, SRSF1, ZNF70, WBP11, EFCAB11, DDX55, FAM168B, MAP2K7, RPTOR, SERINC5, DDX50, ALDH2, NOA1, ZKSCAN4, RAP2B, RAD54B, IKZF3, P4HB, GRWD1, CDC37L1,
SLC50A1, MOB3A, RSPH3, EZH1, NUDT18, MAPK8, ATG12, VPS13C, CEP83, SUGP2, BCL3, NOLC1, UBE2Z, IDUA, DARS2, MBLAC1, ZNHIT6, DHFR2, MTMR12, RNF130, DUSP10, NRDC, NUDT3, DNAJC28, E4F1,
RANGAP1, MCFD2, CCDC134, ZNF530, RPS6KB1, BCR, UQCRQ, PLPBP, EFR3B, GTF2H4, CENPU, CS, INAFM2, ANKRD52, KYNU, CLINT1, AKAP3, ZNF511-PRAP1, ZMAT5, TMEM59, NSMCE3, SHB, IQGAP2, ANKRD50, CUX1,
GAS2, FAM174B, PGP, DRAM2, MED21, CTU2, CHCHD4, COX7C, SLC27A5, IRAK4, NBEAL2, GLTPD2, CNOT6L, GOLIM4, VPS37D, PPT2, TSR1, NFKB2, UCK2, PSMB1, PKDCC, GOSR2, APEH, SSH2, LARS2,
PDE12, SMIM7, NCOA6, ATP6V1G2-DDX39B, ZNF707, ATP13A1, ZFP37, NUP155, TXNDC12, TTC27, PTBP1, MGAT4B, NR4A3, ANAPC16, RAD23B, ZNF589, ZC3H6, APOE, GPR137C, MUS81, KLHL11, RSRP1, ANKZF1, KIF16B, HESX1,
PANO1, RPS15A, MARCHF7, NIBAN2, CCNL2, ANKRD24, GPBP1L1, OMA1, MAMDC4, SH2D6, TCTN1, CHMP5, ACAD10, NOC4L, SSU72, TMEM42, ELF2, SMIM30, ACSL3, IP6K1, CFAP54, STX2, TJP3, RBM3, MRPS11,
GLTP, NAGS, NKAP, USP14, PET100, PGS1, ZNF714, PGBD4, YIPF3, DTWD1, SPSB2, EEIG1, KHK, DRC8, FDX2, IFT88, RPUSD1, PPP1R16A, VPS28, ZNF346, NDUFC2-KCTD14, CHAC2, BAG5, PPP2R1A, STX10,
GALM, ZAR1L, FAM3A, OSGIN1, MRPS23, RASD1, SERTAD1, PSMD10, MED18, BMS1, ADCYAP1, ARL3, MAVS, FCGRT, PRKD2, SORT1, C16orf86, TSLIG3C, WIPF2, ADK, GTPBP2, NHLRC3, GAR1, AHI1, LIMA1,
TJP2, GPATCH8, NCAPG, ANKRD13D, HPS4, CCDC138, ZNF169, PSCA, SETD3, CD274, POLR1F, ZNF284, EIF1AY, FAM3C, HECTD1, DAGLA, TK2, ANKS4B, PVR, JAK1, SLC22A23, WWP2, COA1, MAFG, TYMS,
TMEM9, FLYWCH1, TREH, HSPA8, SARS2, ZNF181, RPF1, DNAJB11, PKIB, CACNG2, ZNF182, PNPLA8, PDS5A, BMAL2, NEDD1, MRPS7, MPDZ, CTDNEP1, MISO1, SEPSECS, MPLKIP, FARP1, PEBP4, BAZ2A, SH3RF3,
ALAD, ITGA1, RPL27, DCAF5, PARP3, TLE1, PELI1, NCOA2, KCTD20, H2BC5, RNF44, PROS1, HPS1, ARMH1, SF1, ABCA3, ABHD4, REXO2, SNX10, DNAAF11, B4GAT1, SURF4, TRAPPC12, CMTM8, HS3ST2,
MAP3K8, PDZK1IP1, ZNF703, KIF13A, GID4, ZNF609, ABL2, TOMM20, FAM89B, NOL8, STXBP4, KIAA0513, CEP295, MASP2, LIAT1, LGALS1, CEP350, ATP5F1D, GTF3C3, FTH1, PRPF3, MORC2, ARIH2, NDUFAF7, CDV3,
LTV1, ZNF174, SRGAP3, HPS6, KRT8, NENF, IMPA2, PDE7A, GSS, SLC38A6, ARMH4, NR6A1, HAUS4, WIPI2, SRSF7, ACTR3, NEK11, GHITM, PSPC1, NOS1AP, COA6, ERFE, ZNF646, GIGYF2, PPP3CB,
NLE1, F7, PISD, MDK, ETFB, GPATCH11, EFCAB14, LRCH4, TLL2, RABEP2, FZR1, SOCS1, HACD1, PPP3CA, MAP4K3, SNX27, H2AX, DOLK, RPAP3, C1GALT1C1L, MLH1, NDUFAF3, SLX9, USPL1, GID8,
IFT20, TRIR, BAIAP3, PROSER1, HNRNPM, PRPF31, ATP6V1C1, F2, CASP10, POT1, TBR1, MTSS1, CASP9, CARINH, GAS2L1, IFIH1, PANK2, WDHD1, LOXL4, BLCAP, WBP4, TGOLN2, ITPRID2, PRPF39, DPM1,
BOLA1, SNX11, PGPEP1, EPB41L4A, SUMO1, CABLES2, TMC7, TRIP4, MRPL57, BLM, VAMP2, PRMT5, SYN1, B9D2, METTL22, TEAD4, DALRD3, POLR1D, VAX2, ST6GAL1, HSPA14, UBE4B, GOLPH3, ARFGEF2, NADK2,
CARNMT1, TMEM272, ZIM2, DLX6, AKT1, CCT6B, BTF3L4, KCTD16, UBA52, CITED4, GAB1, ASB7, TMEM38A, ELP6, PEBP1, DGCR8, ZFY, OSBPL7, EMC7, RFX4, SAMD14, ABCF2, ANKS1A, NOP58, ENKUR,
RNF166, ZNF394, MOCS3, CAMTA2, PRKCSH, SPRED2, G6PD, IFT74, OTUD6B, TMEM248, COX5B, PDE6D, CBR1, DNAJC8, NBR1, NUDCD2, MTSS2, CCT2, TMCO6, SIKE1, C11orf24, SRSF11, CA5A, CASTOR3P, ARID3B,
CFAP99, GLYR1, TUBGCP5, PFDN1, BMP8A, CALU, PABIR1, TRAPPC3, HACL2, FEM1C, CBR4, STK36, ABHD12, ZNF317, RAB24, SSTR5, ASMTL, TMEM33, ZNF598, NT5C3B, UBR1, RBM22, GPR176, CCNB1, TUT7,
PCID2, TIGD5, ZDHHC8, STAM2, SIRT6, RPL7, FKBP1B, RPA2, PITPNA, RPL23, FOXO1, EIF4A2, TMC8, NFYA, PEPD, CYP2E1, CDKN2D, DAGLB, INO80D, ARSA, MORN5, ELAVL1, XPA, VTI1A, CARD10,
CSAD, NDUFB7, DHX16, MYL12B, RHBDD3, MARVELD2, PPIB, ARID1A, ZBTB2, SAFB2, ZNF250, FGGY, NUP50, ZNF382, METTL21A, SPG11, NEMP2, SMIM24, VSTM2L, GTF3C1, MTMR10, LRP12, CNOT7, PRKCZ, RRP36,
METTL4, PEX1, PIAS1, ATP7B, JAK3, MTRF1, ASXL2, RFX2, OSCP1, UBIAD1, BBX, DNAJC25-GNG10, ATG13, ESAM, COQ7, ZNF222, ATG4C, NUP205, NAGLU, THAP5, WDCP, CHST13, SLC35A2, TRIM24, PJVK,
CCDC32, ZSCAN20, CIRBP, CTCF, CUEDC2, CSNK1G1, NCEH1, EIF2B3, GNS, EGR1, SLC26A1, TMEM179B, COCH, GOLGA3, SMIM26, DDI2, CRYL1, FANCD2, SETDB1, CNTROB, TAF1A, KIF20B, KCTD11, MTCH1, KDM1A,
SFPQ, LAMC1, RELA, ERICH6, PPP1R12A, INTS15, CXXC5, DEF6, LZTS3, ZFP90, KMT5C, PPIL3, PKN2, EIF5B, ENPP3, SLC35E3, SAXO2, KIF3C, SLC25A6, TMEM131L, ANKRD11, CENPQ, CCDC106, HOMER3, RPL17,
CXorf58, DNAJC4, DLL3, CNOT11, FLRT3, FBXL3, CLBA1, TLCD1, ZZZ3, MLEC, BLOC1S5, TP53BP2, PRSS27, RAD51C, CAMKMT, FMO5, EIF2D, FASTKD1, C4orf46, TPRA1, TP53INP2, GNA13, ZMPSTE24, MCM3AP, NPFF,
GMPPA, IDH3G, METTL18, COMMD1, MOCS1, APOOL, RNASEH2A, RANGRF, TM7SF2, MTMR4, MAP3K10, QTGAL, RNF7, HSPBAP1, ITGB3BP, IL12A, DROSHA, CDC123, BAG6, TBC1D16, VCPIP1, POC1A, HIP1, PPP2R1B, FOXP4,
EPHA2, BEST1, ZNF708, ASF1A, CPLANE2, GYG1, POLE3, MTHFS, FNBP1L, POLL, MTERF1, ARCN1, GNPAT, SRRT, STAR, WARS2, PGBD2, SOX18, CFAP410, RAP1GDS1, CNGA1, PRKCQ, ARRB1, DNMT3A, NANS,
METTL13, ZNF513, UBR5, TOM1L2, FIS1, R3HCC1L, SPEF2, PEX11B, NCAPH2, ESCO1, MTA1, N4BP2, SMURF2, CCL27, PPARD, ANKRD37, ING4, SLC38A12, TXNDC17, FBRS, CYP4V2, STRIP2, HSD3B7, DLAT, SUCLA2,
RPP40, TMEM18, EFR3A, MED28, CDC40, BUB3, SGF29, SLC25A30, PRKD3, CCDC125, CDCA2, PPY, PLXNB2, MON1A, PDZD7, DSP, KDM5C, AGTPBP1, RTL10, RHBG, TSLIG1, LDB1, MED17, PSMD8, SARDH,
ZNF441, DNM2, TRPT1, C5, LNX2, ENTPD2, RUSC2, DTL, FTCD, MYC, APOA5, DYNC2LI1, SPPL2A, MRE11, NAF1, DIPK1A, NEU4, EFEMP2, ZCRB1, RNPEPL1, SMO, MAMSTR, AVPR1A, H2AC7, MZT2B,
ARFGEF1, NET1, BUD31, PIWIL2, SCRT1, NINL, CEP70, YBX1, PUM3, LRCH1, SMIM14, VSNL1, TPD52L2, DCLRE1C, MCM8, ATP6V0C, CAPRIN1, CEP85, EMC2, CYB561D1, SPATA2, KCMF1, RPS20, CLSPN, CP,
SKIC2, TK1, HIRA, CHD1L, MGME1, C11orf98, CDK9, CCNA2, C15orf61, CLASRP, NCOA3, ZNF888, EDC3, ZNF19, CEP57, CDS2, FTL, FNDC5, WDR55, PRKAA1, SETD5, MGAT2, PSMA5, XRCC6, COPS3,
MYCL, DZANK1, ABHD11, BLTP1, WDR77, MTA3, TARBP2, MAP1A, PRXL2B, GFI1, E2F6, NUDT2, UROS, BLTP3A, NAA16, PCSK4, NDUFS7, RNF170, KCTD9, LENG8, FOXO4, C10orf143, DDX31, ZFTRAF1, SNAI1,
RORC, AACS, ERLEC1, GOLGA7B, ZFP91, FBXL17, TDG, LONP1, DNAAF9, GTSE1, DNAAF5, SLC25A1, RPS27, COL20A1, UBL7, FUBP1, PHRF1, SLC25A4, NFYB, EMX1, STYX, CLDN16, STARD3, ZBTB14, EMC4,
PIP5KL1, FOXO3, SERP1, POLA1, TACC3, MEX3A, SLC39A7, MRPS28, KNOP1, EEF1G, MRPS18C, INTS13, ATP1B3, FABP5, GFPT1, ZNF620, VAMP5, POLH, SLX4, FOXK2, ZNF567, SAMD4B, ATXN2L, USE1, PEX13,
TTC7A, THAP8, PAK4, NSUN5, AMER1, VTI1B, BPHL, LYAR, GLS2, BCKDHB, SLC20A2, UBQLN1, MED25, MXD4, CCAR1, EPB41L2, INSIG2, DIP2B, BICD2, ANTXR1, NKAIN4, EXOC3L4, GCN1, RANBP2, PDS5B,
DDX52, SH3PXD2B, NOXO1, VAMP7, PLEKHA1, ALKBH6, NPDC1, EFNB1, GVQW3, CCDC121, KAZALD1, POLB, KMT2A, CNIH4, USP37, ORAI1, ATP5MK, CTU1, PGM2L1, IL4R, BRIP1, FBXO48, LUC7L2, RELL1, CBFB,
SYNGR2, TECPR2, NCBP3, CDKN2B, SRGAP1, HMOX2, SLC25A13, KIF3B, SLK, PIGBOS1, PPP6C, PHYHIPL, CCDC148, PRKDC, HAAO, IPO8, ZNF197, CRY1, ZNF580, EIF2AK4, MSANTD2, SRRM5, CFAP52, HIBADH, TMPO,
CDC16, HLA-DMA, KIFBP, MBOAT7, GCAT, FNDC8, NABP2, SERPINF1, NOCT, CKAP5, PMM1, VCPKMT, PTPA, ATP2B1, SLC17A5, NDUFB4, NEIL3, ZNF212, USP25, MALT1, BACE1, UFSP1, COX10, SYNDIG1L, SRPK1,
RBM15B, TOMM40L, FRYL, RBM42, PRPF8, NOP53, CYB5R1, ZNF624, VAC14, MRPS14, NEIL2, APOF, ITGB5, TBCCD1, ZNF480, POLR3D, DPH1, DYNLT2B, IFT22, CFAP184, FOSB, CLGN, COPS7B, DRC4, PTRHD1,
VGF, FASTKD4, ZFYVE16, PNPLA6, QPRT, WDR24, HJV, EID2B, PODXL2, PACS1, CWC25, PLXND1, NOP56, CASP8, HAVCR1, MRPL47, FZD9, OSGEP, SOS2, REV1, ZNF584, RASAL2, ZCCHC2, CDCA7, HSPE1-MOB4,
PRAG1, SSBP4, SPRYD4, SEC22A, UMPS, UNG, FAM20A, NDUFAF5, DMTF1, GTF2A1, SENP3-EIF4A1, EWSR1, UBALD1, HIC1, AAMDC, ZMAT1, NUP37, CENPF, IFT56, PIAS3, NUCB1, MAP3K7, CLCN4, CASC3, ZFAND6,
ZBTB49, MTHFD2, UBLCP1, ATP6V1A, CYB5D1, SCAPER, PLEKHM3, PCDHB6, OTUD4, LRRC9, POLR3GL, RNF149, POLR2E, CYB5A, SLC25A35, ATP8B3, DEAF1, NUP98, SMU1, NHLRC2, SYNCRIP, GSTCD, RFX7, GPX1, KIF12,
TCHP, SYT14, CEP20, SNRPF, SMAD5, RHOQ, ATP9B, GTPBP6, ZBTB37, MARCHF4, EIF4A1, HGSNAT, SON, EME1, CCDC167, EDEM2, WDR4, MIB1, SMAP1, GATC, CDC42EP2, AJUBA, COA8, TM7SF3, ITGA2,
SPATA24, DDX42, ALG12, MAN2C1, PARL, ZNF770, CSTF2T, ASIC4, MTX1, ABHD3, MTR, ATP6AP1, CMTM4, SLC2A1, DYRK2, SMG6, CHML, SEPTIN7, LCLAT1, GLT8D1, APOA2, GTF3C2, PIGL, SIPA1L3, EML2,
CRAMP1, SRM, SECISBP2L, EHMT2, DYNC2H1, CSNK2A1, SYNE4, MRPS18B, RPL21, C8orf44, YIPF5, C5orf63, BLOC1S3, RIOK2, VAMP8, PTPRK, GPI, ZFR, OSTC, TRABD, TREX2, PSAT1, BTN2A1, SEPTIN8, FERRY3,
HTD2, ENY2, HM13, DPH6, CCDC15, AKAP1, ZBTB4, TMEM82, DHX35, PAXIP1, ANKMY2, POLR1A, PNISR, MRPL33, SLC44A2, LRRC36, COL4A6, TAOK3, DHX57, IFT172, PIMREG, JAGN1, BCAS4, USO1, MTX2,
DENND2B, MOB1B, CEP68, AIFM2, INF2, CLPTM1L, SRSF4, STN1, RALGAPB, PAXBP1, SAMM50, PPWD1, MISFA, ADGB, BTBD7, GDE1, CPQ, PSMD13, BTG1, OGDH, NINJ1, VTA1, EPHB4, ARG2, TIAL1,
TRAPPC13, IFFO1, TRUB1, TMEM25, IDH1, OST4, DCDC2, PRMT6, CZIB, DCTPP1, PDE8A, PIK3C2A, COL4A5, NUP133, ALCAM, HPF1, RIT1, EXD3, UBE2K, ZW10, NFKB1, ARID2, ANXA9, FDX1, DUSP8,
NLN, TIPIN, CAMK2G, RPS15, MAPK1, DLG4, CAMLG, TBC1D22B, COMMD9, SLC33A2, TRA2B, YEATS2, MRPL30, INHBE, CTSC, MIB2, ATAD2, FEM1B, MCEE, ZFPM2, PPCDC, SGO2, LYRM1, WDR48, RPGRIP1L,
SLC26A11, FAM228B, CDC42BPA, CHD7, UXS1, DYNC1LI1, IMPDH2, SLC66A1, ZFAND5, ARHGEF12, PCNX4, NUAK2, ANAPC5, MAML2, XXYLT1, SLC6A6, ZNF205, NKAPD1, NGEF, RFXANK, CSTPP1, BRF2, NEURL4, CGGBP1, NKD1,
ERCC6L2, SLC43A1, UBE2I, DGLUCY, SUN1, CHCHD1, POU6F1, ZNF792, MAP2K3, DCUN1D5, GPAA1, P4HA1, UBE2D4, MTDH, NMT1, RNF24, TBX6, URB2, VTN, CYSRT1, FIMP1, SRRM2, TXLNG, HSD17B8, SDCCAG8,
LATS2, UTP23, CHMP1B, DNAJB4, PRR14L, DAAM1, PLAA, H3C1, SLC25A38, RBMS1, TM9SF4, DDX10, EDRF1, CA13, RPS27L, PAFAH2, PCNT, IQCC, PBX3, LRATD2, DNER, SLU7, PSMD1, RAB8A, LASP1NB,
CTTNBP2NL, FLVCR1, PIF1, MAU2, PSMD4, CDK6, EPOP, ANAPC10, ZNF326, ZNF256, TSPYL2, SLC39A4, PTCD2, CALM3, UBE2D1, ZCCHC10, E2F3, KIF11, AGBL3, SH3GLB1, PANX1, SF3B3, GCLM, ZNF267, MCM9,
KRAS, RAB17, POLR2I, F5, ATP6AP1L, TBP, FAF1, RAD9A, RPIA, MAPT, ANXA6, IKBKG, DIO1, UQCC1, KIF27, IDH2, GLB1, MRTFA, SOS1, NR0B2, GOT2, SPHK1, STIL, LAMB1, SLC24A1,
CAB39L, ALDH18A1, ZNF628, ATP7A, ZNF254, GMEB2, METTL26, RPS9, MORN4, KHSRP, ZC3H15, TRMO, PPARA, ZC3H14, CSNK1A1, WFS1, PTPN18, TMBIM6, WDSUB1, ZNF605, ZNF322, G3BP2, MCM4, MRPL16, PELP1,
ARHGEF28, SESN1, CTNS, SNRPB, PPHLN1, DHCR7, RNF138, ANKRD16, DNAJC14, TUBG2, HTR5A, NT5C, DNAJC24, DNAJC3, CCDC117, FOXP1, ZNF280C, SF3A2, TSKU, CAT, ELMOD3, PASK, SIRT5, MYG1, YIPF4,
MYBL2, RNASET2, MUL1, CHMP3, TRIM39, EPM2AIP1, PLLP, ATXN1, DNAJC19, KLHL20, CYP39A1, C22orf23, TCF12, SIDT2, CCN2, MCM10, CD8A, PHF10, ANTKMT, EFL1, NAT9, FAM216A, RUFY2, USP2, METTL16,
RPE, PEMT, GAMT, IRF2BP1, RBM27, RECQL4, AKAP9, RAP1B, COG7, NIT1, C1orf52, CARS2, DDB2, PFDN5, TAB1, CEP57L1, RINL, MARCKS, C16orf46, BCL7B, ZFAND3, AHSA1, DHX40, TIMM9, TSPAN14,
PHIP, MDH1, PHTF1, MRPL14, SERPINE1, CLK3, BOP1, IER5, ST3GAL6, ENSA, CRTAP, DHTKD1, SLC39A6, LCMT2, TNFRSF10B, ANXA5, DLG2, PSMA7, PWWP2A, GXYLT1, ARHGAP26, MPHOSPH6, SESN2, MAT2A, CEP63,
TZMP1, AK9, CCNG1, THOC1, TMX4, KLHL7, DGCR6L, WDR43, LACC1, H2AC20, PRPSAP1, TCIRG1, GDAP2, RWDD2B, PPP1R13B, ZNF266, DFFB, ANP32A, CAPZB, REEP6, ID1, SLC43A2, FAM8A1, TLE2, ZHX1-C8orf76,
SIPA1, ARL15, TOMM70, GNB1, SLC25A15, ZCCHC9, DDX27, VPS33A, RNF208, FAM20B, PRR12, SLC25A11, MAP4, RELCH, SEC16A, HSF2BP, TRMT13, MORC3, CSTF2, FBXL4, MTMR9, PDIA6, DNAJC12, YJU2B, FMNL2,
LRRC28, ZC3H12D, RBIS, CPEB3, SEC62, DNM1, WDR33, ZNRF1, RDX, WDFY2, DYNLRB2, HPCAL1, RILPL1, CEP43, MRPL17, YARS2, PML, TSLIG3B, KIAA1586, RGP1, HAUS3, C8orf76, WDR89, PACC1, PPP3CC,
PATL1, LGR5, WSB1, ARPC4-TTLL3, MYO9B, THOC7, NECTIN2, RNF207, C2orf68, SMYD2, USP10, NT5DC3, PXDC1, SKIL, YTHDC2, TM4SF1, ZNRF3, GLUD1, TSLIG2, ARL4A, AP4B1, FAM241A, NFXL1, RBM12B, KMT5A,
NUP62, YWHAG
